# AZATHIOPRINE

Organism: Homo sapiens
Source: DGIdb

Targets (38):
- IL23R (interleukin 23 receptor): PharmGKB
- CYP2C9 (cytochrome P450 family 2 subfamily C member 9): DTC
- IMPDH2 (inosine monophosphate dehydrogenase 2): PharmGKB
- HBB (hemoglobin subunit beta): DTC
- PPAT (phosphoribosyl pyrophosphate amidotransferase): inhibitor; ChEMBL, TTD
- SERPINE1 (serpin family E member 1): NCI
- ADK (adenosine kinase): PharmGKB
- TYMS (thymidylate synthetase): PharmGKB
- RAC1 (Rac family small GTPase 1): PharmGKB
- TYMSOS (TYMS opposite strand RNA): PharmGKB
- HLA-DRB1 (major histocompatibility complex, class II, DR beta 1): PharmGKB
- PTH (parathyroid hormone): NCI
- TP53 (tumor protein p53): DTC
- IDH1 (isocitrate dehydrogenase (NADP(+)) 1): DTC
- SLC29A1 (solute carrier family 29 member 1 (Augustine blood group)): PharmGKB
- ABCB1 (ATP binding cassette subfamily B member 1): PharmGKB
- CYP1A2 (cytochrome P450 family 1 subfamily A member 2): DTC
- IL17A (interleukin 17A): NCI
- PACSIN2 (protein kinase C and casein kinase substrate in neurons 2): PharmGKB
- CYP3A4 (cytochrome P450 family 3 subfamily A member 4): DTC
- MOCOS (molybdenum cofactor sulfurase): PharmGKB
- NFE2L2 (NFE2 like bZIP transcription factor 2): DTC
- ABCC1 (ATP binding cassette subfamily C member 1 (ABCC1 blood group)): PharmGKB
- CYP2D6 (cytochrome P450 family 2 subfamily D member 6 (gene/pseudogene)): DTC
- GSTM1 (glutathione S-transferase mu 1): PharmGKB
- ABCC4 (ATP binding cassette subfamily C member 4 (PEL blood group)): PharmGKB
- NPPA (natriuretic peptide A): NCI
- TPMT (thiopurine S-methyltransferase): FDA
- CYP2C19 (cytochrome P450 family 2 subfamily C member 19): DTC
- CASP9 (caspase 9): PharmGKB
- IMPDH1 (inosine monophosphate dehydrogenase 1): PharmGKB
- F9 (coagulation factor IX): NCI
- FTO (FTO alpha-ketoglutarate dependent dioxygenase): PharmGKB
- TSHB (thyroid stimulating hormone subunit beta): NCI
- ATAD5 (ATPase family AAA domain containing 5): DTC
- HLA-DQA1 (major histocompatibility complex, class II, DQ alpha 1): PharmGKB
- NUDT15 (nudix hydrolase 15): CIViC, FDA
- AOX1 (aldehyde oxidase 1): PharmGKB
